# Spontaneous coronary artery dissection

Organism: Homo sapiens
Source: PanelApp Australia gene panels (green: diagnostic grade; amber: borderline; red: low evidence)

Spontaneous coronary artery (SCA) dissection is a rare cause of myocardial infarction, particularly in younger individuals. While the aetiology is likely to be polygenic in the majority of individuals, SCA dissection may also be indicative of an underlying systemic arteriopathy. This panel contains genes that have been reported in association with this clinical presentation. Consider also using the Aortopathy_Connective Tissue Disorders panel in conjunction. This panel was developed in collaboration with Cardiovascular Genomics at the Victorian Heart Hospital and the Clinical Genetics & Genomics Service at Alfred Health.

Genes on the panel (20):
- SMAD3 (SMAD family member 3): green, (monoallelic; Loeys-Dietz syndrome 3, MIM# 613795) PMID:21217753 PMID:30661052
- TGFBR2 (transforming growth factor beta receptor 2): green, (monoallelic; Loeys-Dietz syndrome 2	MIM#610168) PMID:32897753 PMID:35092149
- DROSHA (drosha ribonuclease III): red, (monoallelic; Neurodevelopmental disorder, MONDO:0700092; hereditary hemorrhagic telangiectasia MONDO:0019180) PMID:39654947 PMID:35405010
- TGFB3 (transforming growth factor beta 3): green, (monoallelic; Loeys-Dietz syndrome 5 MIM#615582) PMID:32897753
- YY1AP1 (YY1 associated protein 1): amber, (biallelic; Grange syndrome, MIM# 602531) PMID:33125268
- SMAD2 (SMAD family member 2): green, (monoallelic; Loeys-Dietz syndrome 6, MIM# 619656) PMID:32897753 PMID:30448172
- TGFBR1 (transforming growth factor beta receptor 1): amber, (monoallelic; Loeys-Dietz syndrome 1	MIM#609192) PMID:35092149 PMID:36103205
- TSR1 (TSR1 ribosome maturation factor): red, (unknown) PMID:31296287
- COL4A1 (collagen type IV alpha 1 chain): green, (monoallelic; Angiopathy, hereditary, with nephropathy, aneurysms, and muscle cramps, MIM#611773)
- PKD1 (polycystin 1, transient receptor potential channel interacting): red, (monoallelic; Polycystic kidney disease 1	MIM#173900) PMID:35630097 PMID:26798684
- COL5A1 (collagen type V alpha 1 chain): green, (monoallelic; Ehlers-Danlos syndrome, classic type, 1	MIM#130000; Fibromuscular dysplasia, multifocal	MIM#619329) PMID:32938213
- COL3A1 (collagen type III alpha 1 chain): green, (monoallelic; Ehlers-Danlos syndrome, vascular type	MIM#130050) PMID:30071989 PMID:39130004
- PTGIR (prostaglandin I2 receptor): red, (unknown) PMID:32531060
- TLN1 (talin 1): amber, (monoallelic; idiopathic spontaneous coronary artery dissection MONDO:0007385) PMID:30888838 PMID:36103205
- MYLK (myosin light chain kinase): amber, (monoallelic; Aortic aneurysm, familial thoracic 7	MIM#613780) PMID:33125268
- LOX (lysyl oxidase): amber, (monoallelic; Aortic aneurysm, familial thoracic 10	MIM#617168) PMID:32897753 PMID:36103205
- FLNA (filamin A): amber, (x-linked; Spontaneous coronary artery dissection) PMID:29334594
- FBN1 (fibrillin 1): green, (monoallelic; Marfan syndrome	MIM#154700; familial thoracic aortic aneurysm and aortic dissection MONDO:0019625, FBN1-related) PMID:29357934
- LMX1B (LIM homeobox transcription factor 1 beta): red, (monoallelic; Nail-patella syndrome	MIM#161200) PMID:29650765
- TGFB2 (transforming growth factor beta 2): green, (monoallelic; Loeys-Dietz syndrome 4	MIM#614816) PMID:33125268 PMID:36103205

Parent terms: is a Cardiovascular disorders
